bacteroid-containing symbiosome
Homo sapiens, Enrichr library Jensen COMPARTMENTS

Set type: proteins located in a subcellular compartment
Resource: http://compartments.jensenlab.org/

Genes (23):
- INO80 (INO80 complex ATPase subunit)
- GSN (gelsolin)
- RAB1A (RAB1A, member RAS oncogene family)
- RAB7A (RAB7A, member RAS oncogene family)
- OGDH (oxoglutarate dehydrogenase)
- AQP1 (aquaporin 1 (Colton blood group))
- NLRX1 (NLR family member X1)
- DLAT (dihydrolipoamide S-acetyltransferase)
- MLEC (malectin)
- HRG (histidine rich glycoprotein)
- CALM2 (calmodulin 2)
- ATN1 (atrophin 1)
- UGDH (UDP-glucose 6-dehydrogenase)
- CALM3 (calmodulin 3)
- MIP (major intrinsic protein of lens fiber)
- SLC11A1 (solute carrier family 11 member 1)
- GUSB (glucuronidase beta)
- HMGA2 (high mobility group AT-hook 2)
- SLC11A2 (solute carrier family 11 member 2)
- ATP12A (ATPase H+/K+ transporting non-gastric alpha2 subunit)
- ATP11A (ATPase phospholipid transporting 11A)
- GLUL (glutamate-ammonia ligase)
- CALM1 (calmodulin 1)
